Organism: Homo sapiens
Source: Harmonizome dataset CCLE Cell Line Gene Mutation Profiles
Set type: cell line
Association: gene-cell line associations by mutation of gene in cell line
Measurement: gene mutation by hybrid capture sequencing

Genes (64):
AAK1, ADAM28, ADGRG4, AKAP12, AKAP9, ALPK2, ASTN1, BCAR1, CACNB2, CDK11B, CDK17, CEP43, CLTCL1, CPAMD8, CSMD3, DDB2, ECM1, EPHA6, FLI1, FSCB, GNAS, GRIA3, GSDME, HIPK1, IKZF1,
ILK, ITPR2, KAT7, KDR, MAP3K1, MAP3K14, MARK2, MKRN3, MMP2, NCAM1, NEK3, NF1, NOVA1, NR1H2, NRK, PIK3C2G, PIKFYVE, PKMYT1, PLCG2, PMS1, PPP1R3A, PRKCA, PRKDC, RAD21, RIMS2,
RPL22, TEC, TLK1, TP53, TTN, TXK, TYK2, VEGFC, WBP4, WEE2, WNK4, XPO4, ZNF276, ZNF521

Gene list: HCC1833
cell line derived from lung (Cancer Cell Line Encyclopedia)
